positive regulation of signal transduction (GO:0009967)
Rattus norvegicus, miEAA, GO Annotations indirect mature

microRNAs (4):
- rno-miR-150-5p
- rno-miR-203a-3p
- rno-miR-29a-3p
- rno-miR-29b-3p
